Organism: Homo sapiens
Source: ChEA3 tissue library, brain
Content: genes co-expressed with the factor in samples of this tissue

Co-expressed genes (300):
PPIA, MIPEPP1, AC009965.1, REXO1L11P, C4BPAP2, ICOS, RP11-548K12.2, RPL3P6, KRT43P, CBX3, RP11-81H14.3, TSLIG2, ZFP36L1, RP11-320L11.2, HNRNPD, RP4-551E13.2, KRT18P36, RPS23, RPL10, PABPC1, RP11-760D2.7, YBX1, TFDP2, MED15P6, RPLP1,
UBE2R2, SELENOH, RPL12P28, EIF3J, VDAC1P9, IRX3, RPL21, CNTRL, RPL18, KRT18P56, HMGN1, RPS12, PTBP1, DEK, CMB9-22P13.1, SKP2, NAP1L1, MACC1, COMMD4, COIL, UTP25, KRT84, H3-3A, RPS3, CLEC6A,
MTATP6P14, PTMA, CFAP20, MSI1, RPSA, RPS14, RPS28, RPL28, RPLP0, RPL11, RPL17-C18orf32, RPS5, RP3-467N11.2, NOP56, MEX3A, GJC1, RPS24, RANBP1, PTP4A1P3, CTD-3145H4.1, PCBP2, RPL35, RPL36, UBIAD1, AC087499.4,
RPL12, XKRYP3, PRKRIP1, SOX2, RTRAF, RPL14, RPS16, TCF3, RPS4XP1, ANP32B, RPL27, TOP1, CYP4A26P, TPT1, GCSH, DNMT1, NUCLEOLIN, SNRNP35, SCYL3, MCM4, RPS8, RPS18, RPL5, RPL12P11, HNRNPA3P6,
RP11-481L19.3, TRMT112P5, CCNK, PA2G4, RP1-172H20.4, RP11-665E10.3, RP11-955H22.2, PDIA6, DEFA8P, RP11-98F19.1, RP11-442P12.2, BRD4, LIPH, RP11-345J4.5, ANTXRLP1, GBP1P1, HMGB1P5, HES4, RPS13, RPL13A, RP11-44F21.4, MRPL42P4, RP11-38O23.4, HNRNPF, RPL10A,
TONSL, RPL35A, RPS27, IGF2BP2, UQCRFS1, RPLP2, RETNLB, RPS25, BTBD7P1, OR4A40P, PCBP1, CTC-499B15.1, FGF7P2, SLC6A21P, RPL36A, RPL29, MICC, LILRP2, RP11-322N21.2, COMP, GPATCH1, ATF4, RP11-11A9.1, UNC93B5, CHD4,
RPL27A, CTB-63M22.1, RNF122, NACA4P, HMGA1P5, BRWD1P2, RPL12P38, OR6C76, H2AX, RP11-73E17.3, RP11-179A10.3, FZD2, TRA2B, POM121L1P, KRTAP9-12P, B4GALT1, KRTAP10-11, RP5-905H7.4, DHFR, BAGE5, CHAF1A, KIR2DS1, RPS2, RPL17, IGF2BP1,
HES5, UBE2S, RPL32, PCNA, MYCN, CTC-457E21.10, RBMY2EP, RPS26, POLR2L, RP11-132M7.2, SERPINA15P, PAICS, RPS15, AC024082.4, KHDRBS1, RBM17, LA16C-4G1.4, RP11-247C2.1, RPL8, RP11-478H13.4, RP11-370I10.4, CNR2, RPS20, TSPAN18, RP3-481F12.1,
NR2F1, RP13-644M16.4, RP1-139D8.6, RP11-144A16.5, RP1-302D9.5, AC016739.2, EMG1, TAS2R2, EIF3F, RP3-334F4.2, RP11-444K7.8, SNRPFP4, RP11-393K12.4, HNRNPA3, AC068831.11, CTC-512J14.1, AC008694.3, RPL23A, ABCF1, TP53TG3GP, RPL19, RP1-52J10.9, KRT89P, FAM25C, ZNF395,
NOS2P4, AC092566.1, RIT1, RP11-815D16.1, RP4-657M3.2, KRTAP4-1, OR13Z2P, NOP53, OR5J2, RPS17, RP11-440I14.4, RP11-586D5.3, RPL9P15, RP11-589M2.1, IGKJ2, RP4-785J1.1, RPL13, UTF1, CYCSP38, OR5H5P, NDUFA5P8, RP11-589B3.7, RP11-567B20.1, CRIPTOP2, AC087499.9,
AC004062.2, CDT1, AP003385.2, SPRR2A, RP11-332E4.1, PHKBP2, RPS15A, ZNF970P, DPH3P2, NTF6B, RP11-326C3.4, RP4-710L4.2, RP11-645C24.6, RPL12P46, AC096579.13, SLC25A1P2, RP11-1033H12.3, GPR15LG, AC131056.6, RP11-618K16.4, RBMY2BP, LOC401913, GM2AP1, OR4B2P, SIX3,
CSNK1E, RP11-61D1.2, SMARCC1, GS1-345D13.1, RP11-110F24.1, RP11-57A19.6, RARRES2P8, UBE2N, SERBP1, RBM34, CFTRP3, HNRNPUL1, TUBB4BP1, RPS21, SMARCD1, RP11-397K18.1, RPL38, HNRNPH3, RP11-419L9.1, GHC-602D8.2, RP11-638D14.1, IGLVI-63, RBMY2AP, AC068831.12, SHOX

Transcription factor: YY1 (YY1 transcription factor)
